Organism: Homo sapiens
Source: Harmonizome dataset Achilles Cell Line Gene Essentiality Profiles
Set type: cell line
Association: gene-cell line associations by sensitivity of cell line to gene knockdown
Measurement: relative cell proliferation

Increased fitness (282):
SYT7, CACNA2D1, PPP1R3A, ESCO1, HTR2C, MEF2C, ESX1, KCNG4, H3C4, SLC39A7, PDIA6, GPR78, P3H2, COX6B1, RBP5, SMAD9, BMPR1A, LIG1, ACCS, H2AC25, OR2S2, MSRA, GDF2, ABLIM3, IGFBP5,
TMOD4, PIM1, ABCC13, ZMYND11, CTU1, ARHGDIB, PTGER2, CPA1, NR6A1, H2AC20, PAPOLA, CPA2, TSKU, FZD8, CAMK1, CYP11B2, SOX18, H2BC3, CES5A, CHST14, TBC1D25, H2AC7, FXYD2, SGK1, AKR7A2,
GPX1, POU1F1, HOXB4, UBQLNL, KLRB1, PNPLA6, CLN8, HOXB6, WDR54, RAP2A, STRN3, ACAD9, AHCTF1, H2AC11, PPP2R3B, PKN3, RNH1, H2AC12, SLC22A9, OCRL, BPGM, ST3GAL3, ARHGAP24, ZIM2, CYB5R3,
ABLIM1, AKR7A3, SLC25A18, HOXD11, ALKBH7, E2F1, KCNJ8, TAF10, ARHGAP29, ATIC, TNFAIP8L2-SCNM1, DDX49, SLC25A22, ENTPD2, ERF, RYR1, RNF113A, G6PC2, PRDM16, FOXD4L4, H2BC11, IRX5, SBK1, TRIM31, ZNF197,
CELSR1, SKAP1, LYVE1, GRB2, CALCR, PTER, DDIT4, NECTIN4, ADPRH, BEGAIN, ERBB3, SLC3A2, BTNL3, DPYS, AGBL3, GTPBP3, SLC10A1, RPP25, MOCS3, H2AC4, H2AC16, PRTN3, NCOA3, GALNS, ARHGEF4,
TWIST2, SRGAP3, CRYAA, RAX, LRFN1, HTRA4, TLE1, CCND3, COPS8, FOXD4L5, PRPH2, NDUFB7, LAMB3, UBE2L3, TRIP12, PAPPA2, POLB, MTOR, USP34, LOC390705, CPSF2, RFX1, MELK, DKK3, NEUROD4,
DNASE1L2, PRPF19, GALR2, ZNF655, PPA1, CDC34, TNFAIP8, H4C13, MAPKAPK2, CACNA2D3, SP8, RPSA2, FOXB1, ATP6V0A4, SLC17A2, GABRA3, GH2, MCHR2, OXSM, SPARC, ADRB3, MAPKAPK5, HS6ST3, MAP3K4, AKR7A2P1,
COQ8A, SUPV3L1, B3GAT3, HTR4, FFAR3, HSD17B12, PAPSS2, RPL23A, SCN1A, TMED3, CNGB3, LBX1, SYT3, GBX1, FNDC3B, GTPBP1, PHKG1, CASR, CLDN14, CHEK2P2, SLC2A9, TTF2, STK38L, FAM120A, ADAM28,
HIVEP1, PRP4K, GLUD1, PLCH1, GLYR1, HRK, TRIM45, NHERF2, ARHGEF25, ITGA4, SERPINA12, NKX2-2, RPL32, RPSAP9, SYT9, RXRG, SARDH, HMOX2, EMX1, POP1, PPM1G, ARRB1, SLIT2, ERVW-1, KCNH3,
U2AF1, TMPRSS11B, CHERP, LMNA, HECTD1, EIF3H, PSMB2, CSNK1A1, AKR1A1, KLHL4, OCM, PAN2, HNRNPAB, SNRNP70, TIMM50, PRKACG, PPP1R2, SERPING1, PTGDS, HSF1, NECAB2, SNRPE, MNX1, GLUD2, HSD11B2,
PRSS55, RHOT1, NECTIN2, AP4S1, AIFM3, BMP5, EN2, CDK18, CSNK1E, HSD11B1L, ZBTB40, DUSP22, AKR7L, NFIC, ZNF236, HCAR2, RHOB, BOK, ZNF77, PKHD1, TSPO, TCEAL1, NDUFA8, LUZP4, ZNF436,
PRKAA1, ARPC2, AOX1, SNX15, NR2E1, PHKG2, IGSF8

Decreased fitness (256):
GPRC5C, TGIF2, PPIL4, ACOT12, CLCA2, PDIK1L, VPS11, DTX3L, RNASE6, TBC1D8B, CST11, LYPLA1, STX12, CES1, SLC4A2, CCR1, IRF4, PPP1R3F, OR2AK2, HOXA6, RNF24, KRT1, CLCA4, ADGRE1, RNF112,
KCNA6, RAB9A, SLC36A1, PPP6C, VANGL1, MAPK9, UBAC2, TUBB4A, HIPK1, DDX6, EGLN2, ZNF92, PPIH, RARRES1, NMRAL1, ZNF729, SIRT3, IFNA16, CKLF-CMTM1, DMBT1, MAN2B2, ZNF568, ZNF83, KPNA3, FBXW11,
SFXN1, GALNT7, PPP4R1, TBP, RASL10B, RBMXL1, TSC1, ARHGAP20, HYOU1, MINK1, SUPT16H, SPTLC1, SORCS3, EPM2A, SLC12A2, EBP, PLXNA1, SERPINB12, PGM3, ZBTB24, CD302, CD3G, PPP1CA, PLEKHG1, GOPC,
AJAP1, TRAIP, PHOX2A, RHBDL1, GAMT, CTR9, CYP1A2, EIF3J, HESX1, CST4, PHACTR1, TMEM234, EPHB1, SLC35E2B, ATP6V1D, RRAGC, TSHZ3, CPNE3, SLC10A4, PCDH17, PLOD2, OR2G3, MYO3B, ASAH2, RBMX,
FBLN1, ALG13, IL16, PLAAT1, REXO2, PADI3, RBBP6, ADH1B, PDE12, PCGF6, GPR132, HSDL2, ERI1, YWHAQ, ZBTB25, FLCN, TMEM9, CELF2, DLST, PLA2G2E, AASDHPPT, INPP4B, ATP11A, ZNF493, SMC1A,
ZNF708, UBE3A, PCDH15, NOTCH3, PLXNC1, RAB17, THBS1, RAB7A, ZNF676, OGT, STX19, AXL, RNASE8, NHLH2, YWHAB, OGFOD1, PTRH2, TP53BP1, NR0B2, KLRC2, STARD8, KRTAP5-2, ZNF79, CD8B, DDX5,
LIMD1, ATP10A, NCR1, PCDHA2, SIRT4, ZNF138, CASP2, PDE4DIP, RRAGA, ADAMTS13, SSBP2, AADAC, CXCL6, SEC62, CLPB, PLPP4, TAS2R42, ROBO3, ZNF234, LALBA, ADPGK, CNBP, DCST1, GJA9-MYCBP, PHB2,
TULP3, RBM25, GDPD2, HLA-DQA1, NUB1, ATXN10, PCDHA4, ZNF43, BRAP, SLC26A9, ZNF672, KISS1R, ZNF680, BRCC3, SPINK4, RLF, NSD2, ZWILCH, CD72, F2RL1, SLC5A3, ZNF611, BATF, ANPEP, PCSK4,
OGFR, LRRFIP1, CRNN, CXCL2, STK17B, POC1A, PCDHAC1, TDRD9, KLK4, OR7G2, TMPRSS5, RHPN1, ACKR5, GLRX2, SERTAD3, RNF144A, ZNF430, ARSB, SIAE, FRAT1, DHX30, GNPTAB, CISH, ELF5, PDHA2,
NLK, PHLPP2, GJB1, OR1S2, SENP8, H1-9P, CYB561, EHBP1, MYH7, DRD2, FGG, TGFA, USP21, S100A4, ZNF254, MYH9, TXNDC15, PLXNA3, ADK, ARFGAP3, ESRRA, ZNF728, RAB31, KCNH7, SQOR,
SPRED2, ZNF773, PCDHA13, ALG5, KRT4, NUP205

Set: JJN3
cell line derived from haematopoietic_and_lymphoid_tissue (Cancer Cell Line Encyclopedia)
